Organism: Saccharomyces cerevisiae S288C
Source: Gene Ontology annotations
Aspect: cellular component
Evidence codes: IEA electronic annotation

Genes annotated directly (2):
- FET3: part of, IEA
- FET5: part of, IEA

Further genes annotated to more specific terms (2):
FTR1, FTH1

GO term: ferroxidase complex
A protein complex which is capable of ferroxidase activity.
Identifier: GO:1905862
Parent terms: is a oxidoreductase complex
Child terms with annotated genes: high-affinity iron permease complex (3); high-affinity iron exporter complex (2)
